Transcription factor: ZKSCAN3 (zinc finger with KRAB and SCAN domains 3)
Species: Homo sapiens
Database: ChEA3 tissue library, all tissues
Content: genes co-expressed with the factor in samples of this tissue

Co-expressed genes (300):
HERC2P5, HERC2P8, ZNF793, FAM221A, ZBTB8B, OPHN1, SLC35E3, SLC9A4, L2HGDH, RPS6KA5, RP5-1000K24.2, MCF2L2, MPV17L, CCDC122, RP11-307A17.2, TSLIG3C, C4orf36, CSPG4P12, ZNF445, GEMIN6, ORC4, CA5A, AP4S1, ZNF556, AC156455.2,
CYSLTR1, C15orf40, SAG, PCDHA4, PEX26, C5AR2, IZUMO2, TCF23, TRIM73, ZNF713, XKR9, TCEANC2, ZNF8, LRRC57, SPC25, ZNF506, RP11-153I24.5, OR7E94P, USHBP1, SLC25A16, HINFP, RP11-153M7.3, MANSC1, KLHL33, EFCAB11,
ZNF26, PKD1L2, ADAMTSL3, ZBTB8A, CDKL5, GABPB2, ZNF431, ZNF891, CHST12, C2orf81, MGC2752, MPLKIP, GTF2IRD2, CMB9-22P13.1, TMEM213, ACBD7, WTIP, XKR4, DISP2, SLC27A5, ABCC9, ZBTB25, ARMC10, ZNF382, BCAS4,
TOGARAM2, TCAF2, NPFFR1, KPNA5, GNRHR2, CYB5R5, OPA3, RP11-111M22.2, C2orf92, AGO3, FTO, EBPL, HNRNPA1P54, TMEM212, CCNB3P1, HCAR1, RP11-286N22.8, GATD1, RP11-566K19.12, RP11-331G2.6, ZNF785, USP8, ATP6AP1L, ZNF283, GTF2IP7,
METTL21A, AC074019.2, AP1M1, TMEM266, SLC36A2, OLA1P2, MORN3, TMEM192, DCDC1, CDHR4, XPNPEP3, AC016712.1, NMNAT1, CATSPERG, CTD-2521M24.4, HELB, RAD51D, ASB3, CNKSR3, NEDD4, AC010886.2, LHFPL5, KRT42P, SBF2, OLA1P3,
ZC3H11D, RPAP2, FBXO48, ZNF665, SRGAP3, COL28A1, PCDHB13, AL354828.2, SPINK9, INMT, CLN3, OR7D2, TRIM72, FAM241A, OPRD1, AC073065.3, PGBD4, SHISA9, MRPS17P1, NUGGC, WDPCP, LRRC36, RP11-402K9.1, LRCH3, PCDHA9,
TSPAN10, ZDHHC24, ZNF383, MGAT4C, RP1-34L19.1, SPRYD4, ATP6V0A2, CEACAM22P, CRYBB2P1, ZNF716, MIPOL1, PSPN, KCNG4, CFAP97D1, RP11-586D19.1, ZNF829, ZNF347, PDE12, PDE4C, CFAP69, KCNE4, ZNF527, KLF2P4, HTN1, CLN5,
DAND5, ZNF788P, GRAMD4P3, NAALADL2, SPIRE2, FBXO27, AP006285.1, AP006285.2, RILPL1, CCDC30, FRMPD1, BTBD7P1, AC025335.1, PDE6A, UBXN2A, ASPA, ZC3H8, CFAP92, CNR2, GVQW1, EFCAB12, TMEM116, AC009967.3, METTL2B, SFT2D2,
CRX, ACOT11, CMC2, BNIP3P37, NCMAP, ZNF90P3, RSPH3, FUT2, VENTXP4, ADAMTS4, RNFT2, C1orf167, KCNMB1, ZNF99, RPP14, HEMK1, MTFMT, ZNF850, TTC7B, PAAF1, NOL9, FAM228B, MTND4P30, TOR1AIP2, ZNF774,
INTU, CTC-281F24.3, CACNA1D, FAM110D, DMAC2L, TMPRSS11BNL, YWHAQP5, FRK, ZNF70, YIPF4, RP11-2I17.1, RASGRP3, TMEM45A, ZNF268, AP005901.1, ZNF726, FAM227A, ZNF674, TBC1D8B, AC012454.4, ASB18, ADGRD2, ZNF814, KIR3DX1, TAF8,
CRPPA, C2CD3, HFE, PTGES3L, GPR137C, ATP1A4, PLEKHD1, FFAR4, AACS, RP11-804M7.1, NOPCHAP1, KB-1980E6.2, GSTO2, HOOK3, PCDHB1, CTD-2547L16.3, GPALPP1, KIAA1328, RP11-339B9.1, PRR19, DDX50P1, ZNF273, ORAI2, LRTOMT, FAAP24,
ABCA9, INO80C, ZNF791, MYLK3, ELOCP33, SCAND2P, AC004953.1, RP11-270M14.1, IFT22, C9orf85, RP11-10G12.2, TMEM236, SCLY, ODF2L, SCIMP, PSMD10P2, ZNF100, SLC14A2, FAM153CP, ZNF101, LINC02210, ACTR3C, SLC16A7, KIF6, TRMT10B
